# Myxoid liposarcoma

Organism: Homo sapiens
Source: Enrichr library Rare Diseases GeneRIF ARCHS4 Predictions
Set type: genes associated with a disease
Resource: https://www.ncbi.nlm.nih.gov/gene/about-generif

Genes (200):
HNRNPUL1, SF1, SRF, KPNB1, GATAD2A, SENP3, PBX2, ACIN1, CKAP4, SDF4, PRPF8, INPPL1, DOT1L, PRPF19, STRN4, LARP1, SEC16A, NACC1, PRRC2B, ERF, HNRNPA0, PTPN23, HDGF, EPHB4, BAX,
SMPD4, CARM1, MOGS, NFE2L1, SRC, EIF3B, MAPKAPK2, HYOU1, HNRNPUL2, ABCC1, SRRT, SBNO2, CAD, GTF3C1, CENPB, BAG6, HNRNPL, SERPINH1, P4HB, TPM4, SMARCD1, PRKCSH, TAF15, SKI, SZRD1,
BCL9L, GRAMD1A, GNB1, ALYREF, B4GALT5, LAMC1, TRIM28, HNRNPA3, CD276, IER3, CHERP, INTS1, DAG1, CMTR1, SEC61A1, RAD23B, POLR2A, UBP1, CNOT3, VAV2, MYH9, SMG5, HUWE1, PRRC2A, NCAPD2,
PTBP1, ZNF598, ILF3, LMNB2, WDR1, KHSRP, DAZAP1, SYDE1, TEAD2, HDLBP, INCENP, SPINDOC, SLC39A7, MMP14, UBE2Z, ASXL1, CCAR2, RAB35, GANAB, SLC7A1, TAOK2, RAVER1, SEPTIN9, POM121, FOXM1,
IRAK1, KIFC1, NOP9, GCN1, MICALL1, SLC4A2, KDM5C, CALR, AKT1, KIRREL1, NECTIN2, LMNB1, SUPT6H, SFPQ, NT5DC2, NFKB2, PRR12, GNA12, PFKFB3, PLCG1, DHX37, CHD4, UBTF, MTA1, ABL1,
LRRC59, FUS, SETD1A, CDC42BPB, SHC1, FKBP10, ZDHHC5, YKT6, HCFC1, LAMP1, CPSF7, ATP13A3, EEF2, NOMO1, GNB2, TTYH3, SELENON, CHMP4B, PIP5K1A, SRCAP, RCC2, HIRA, PTK7, SRRM2, TRRAP,
ATXN7L3, SURF4, DCAF15, AP3D1, DVL3, SART1, FBXL19, FUBP3, NCOR2, PHRF1, CNOT12, TRAF7, PES1, ARHGEF11, APH1A, AKT1S1, ANKRD52, NDST1, ATXN2L, TRIM25, PCNX3, PSMD3, ARFGAP1, EIF4G1, RRBP1,
PTMS, ZC3H12A, RBM15B, SCAF1, H2AX, SH3PXD2B, CCDC71, FLNA, GPR107, ISY1-RAB43, SREBF2, UPF1, TCF3, ZBTB12, CTDSP2, GALNT2, HNRNPAB, NELFB, U2AF2, MAZ, KHDRBS1, NPLOC4, ZC3H7B, MAFG, FSCN1
